Relations of Homo sapiens GINS3 in MSigDB transcription factor motif sets, through Pathway Commons

GINS3 has its expression controlled by CUX1; E2F1; E2F4; RB1; TFDP1; TFDP2.